WFDC8 (Homo sapiens): relations recorded in curated interaction databases

WFDC8 interacts with ACTA2 (BioGRID) [PMID 33961781]; APBB2 (BioGRID) [PMID 33961781]; SYCE2 (BioGRID) [PMID 33961781]; UBC (BioGRID) [PMID 23314748].